Organism: Caenorhabditis elegans
Source: WormBase phenotype annotations

Genes whose perturbation gives this phenotype (9):
- cye-1 (G1/S-specific cyclin-E): (RNAi) WBPaper00005599
- cyp-31A2 (CYtochrome P450 family): (RNAi) WBPaper00005599
- gpr-1 (G-protein regulator 1): (RNAi) WBPaper00005599
- gpr-2 (G-protein regulator 2): (RNAi) WBPaper00005599
- hel-1 (Spliceosome RNA helicase DDX39B homolog): (RNAi) WBPaper00005599
- mei-1 (Meiotic spindle formation protein mei-1): (RNAi) WBPaper00005599
- mesp-1 (MEiotic SPindle): (RNAi) WBPaper00005599
- puf-3 (PUM-HD domain-containing protein): (RNAi) WBPaper00005599
- smc-4 (Structural maintenance of chromosomes protein 4): (RNAi) WBPaper00005599

Phenotype: ABa ABp EMS synchronous division early emb
EMS divides at the same time that ABa and ABp divide.
Identifier: WBPhenotype:0001124
Parent terms: is a relative cell cycle timing defective early emb
